# LINC01146

Organism: Homo sapiens
Source: Enrichr library lncHUB lncRNA Co-Expression
Set type: genes whose expression correlates most with the named gene across public RNA-seq samples
Resource: https://amp.pharm.mssm.edu/lnchub/

Genes (100):
- SLCO1B1 (solute carrier organic anion transporter family member 1B1)
- UPB1 (beta-ureidopropionase 1)
- CFHR1 (complement factor H related 1)
- SLC22A1 (solute carrier family 22 member 1)
- LPA (lipoprotein(a))
- AMDHD1 (amidohydrolase domain containing 1)
- TFR2 (transferrin receptor 2)
- F2 (coagulation factor II, thrombin)
- PON1 (paraoxonase 1)
- IL27 (interleukin 27)
- SLC2A2 (solute carrier family 2 member 2)
- ADH1A (alcohol dehydrogenase 1A (class I), alpha polypeptide)
- APOA1 (apolipoprotein A1)
- ABCG8 (ATP binding cassette subfamily G member 8)
- FTCD (formimidoyltransferase cyclodeaminase)
- F9 (coagulation factor IX)
- SLC22A25 (solute carrier family 22 member 25)
- HAO1 (hydroxyacid oxidase 1)
- CPB2 (carboxypeptidase B2)
- ITIH1 (inter-alpha-trypsin inhibitor heavy chain 1)
- ST20-MTHFS (ST20-MTHFS readthrough)
- SPRYD4 (SPRY domain containing 4)
- HRG (histidine rich glycoprotein)
- APOF (apolipoprotein F)
- F7 (coagulation factor VII)
- SARDH (sarcosine dehydrogenase)
- CFHR2 (complement factor H related 2)
- SERPINA11 (serpin family A member 11)
- GLYCTK (glycerate kinase)
- ACOT12 (acyl-CoA thioesterase 12)
- ABCG5 (ATP binding cassette subfamily G member 5)
- TMEM220 (transmembrane protein 220)
- GAMT (guanidinoacetate N-methyltransferase)
- F13B (coagulation factor XIII B chain)
- ANGPTL3 (angiopoietin like 3)
- SERPINA10 (serpin family A member 10)
- KLKB1 (kallikrein B1)
- SAA4 (serum amyloid A4, constitutive)
- ALB (albumin)
- GCKR (glucokinase regulator)
- FETUB (fetuin B)
- F11 (coagulation factor XI)
- MTHFS (methenyltetrahydrofolate synthetase)
- F12 (coagulation factor XII)
- A1BG (alpha-1-B glycoprotein)
- LEAP2 (liver enriched antimicrobial peptide 2)
- AGXT (alanine--glyoxylate aminotransferase)
- APOC4-APOC2 (APOC4-APOC2 readthrough (NMD candidate))
- RBP4 (retinol binding protein 4)
- AMBP (alpha-1-microglobulin/bikunin precursor)
- CYP2C9 (cytochrome P450 family 2 subfamily C member 9)
- NR1I3 (nuclear receptor subfamily 1 group I member 3)
- HPX (hemopexin)
- APOC2 (apolipoprotein C2)
- SERPINF2 (serpin family F member 2)
- RDH16 (retinol dehydrogenase 16)
- CYP4F2 (cytochrome P450 family 4 subfamily F member 2)
- MASP2 (MBL associated serine protease 2)
- APOC3 (apolipoprotein C3)
- ASGR2 (asialoglycoprotein receptor 2)
- ANG (angiogenin)
- TDO2 (tryptophan 2,3-dioxygenase)
- MST1 (macrophage stimulating 1)
- SLC38A4 (solute carrier family 38 member 4)
- SERPIND1 (serpin family D member 1)
- GYS2 (glycogen synthase 2)
- SLC27A5 (solute carrier family 27 member 5)
- PLGLB1 (plasminogen like B1)
- SPP2 (secreted phosphoprotein 2)
- SLC38A3 (solute carrier family 38 member 3)
- ITIH3 (inter-alpha-trypsin inhibitor heavy chain 3)
- AFM (afamin)
- SLC10A1 (solute carrier family 10 member 1)
- SERPINA4 (serpin family A member 4)
- ARG1 (arginase 1)
- SMLR1 (small leucine rich protein 1)
- VTN (vitronectin)
- PLGLB2 (plasminogen like B2)
- C8B (complement C8 beta chain)
- MAT1A (methionine adenosyltransferase 1A)
- ASGR1 (asialoglycoprotein receptor 1)
- PROC (protein C, inactivator of coagulation factors Va and VIIIa)
- ITIH4 (inter-alpha-trypsin inhibitor heavy chain 4)
- PGLYRP2 (peptidoglycan recognition protein 2)
- C6 (complement C6)
- HSD17B6 (hydroxysteroid 17-beta dehydrogenase 6)
- SLC22A7 (solute carrier family 22 member 7)
- PROZ (protein Z, vitamin K dependent plasma glycoprotein)
- AKR1D1 (aldo-keto reductase family 1 member D1)
- CYP2C8 (cytochrome P450 family 2 subfamily C member 8)
- PLG (plasminogen)
- APOH (apolipoprotein H)
- INHBC (inhibin subunit beta C)
- PIPOX (pipecolic acid and sarcosine oxidase)
- C8A (complement C8 alpha chain)
- A1CF (APOBEC1 complementation factor)
- HAAO (3-hydroxyanthranilate 3,4-dioxygenase)
- UGT2B10 (UDP glucuronosyltransferase family 2 member B10)
- CPN2 (carboxypeptidase N subunit 2)
- GBP7 (guanylate binding protein 7)
